# cardiac neural crest cell migration involved in outflow tract morphogenesis

Organism: Sus scrofa
Source: Gene Ontology annotations
Aspect: biological process
Evidence codes: IEA electronic annotation

The orderly movement of a neural crest cell from one site to another that will contribute to the morphogenesis of the outflow tract.

Genes annotated directly: involved in, IEA (4):
- CDC42 (cell division cycle 42)
- EDN1 (endothelin 1)
- EDNRA (endothelin receptor type A)
- PITX2 (paired like homeodomain 2)

Identifier: GO:0003253
Parent terms: is a neural crest cell migration; is a cell migration involved in heart development; part of cardiac neural crest cell development involved in outflow tract morphogenesis
